GO term: proteasome regulatory particle binding
Species: Aspergillus nidulans FGSC A4
Database: Gene Ontology annotations
Description: Binding to a proteasome regulatory particle.
Identifier: GO:1904855
Synonyms: PA700-dependent proteasome activator binding
Parent terms: is a protein-containing complex binding
Aspect: molecular function
Evidence codes: IEA electronic annotation

Genes annotated directly (1):
- ANIA_01209 (ankyrin repeat domain-containing protein): enables, IEA
